Organism: Escherichia coli K-12
Source: Gene Ontology annotations
Aspect: molecular function
Evidence codes: IEA electronic annotation; ISS sequence or structural similarity

Genes annotated directly (2):
- btuR: enables, IEA; ISS PMID:7916712
- eutT: enables, IEA

GO term: corrinoid adenosyltransferase activity
Catalysis of the reaction: 2 ATP + 2 corrinoid + reduced [electron-transfer flavoprotein] = 2 adenosylcorrinoid + 3 H+ + oxidized [electron-transfer flavoprotein] + 2 triphosphate. The corrinoid can be cob(II)yrinate a,c diamide, cob(II)inamide or cob(II)alamin.
Identifier: GO:0008817
Parent terms: is a transferase activity, transferring alkyl or aryl (other than methyl) groups
